# anaphase-promoting complex

Organism: Gallus gallus
Source: Gene Ontology annotations
Aspect: cellular component
Evidence codes: IBA biological aspect of ancestor; IEA electronic annotation; ISS sequence or structural similarity

A ubiquitin ligase complex that degrades mitotic cyclins and anaphase inhibitory protein, thereby triggering sister chromatid separation and exit from mitosis. Substrate recognition by APC occurs through degradation signals, the most common of which is termed the Dbox degradation motif, originally discovered in cyclin B.

Genes annotated directly (4):
- ANAPC5 (anaphase promoting complex subunit 5): part of, IEA; IBA; ISS
- CDC20B (cell division cycle 20B): part of, IBA
- FZR1 (fizzy/cell division cycle 20 related 1): part of, IBA
- MAD2L2 (mitotic arrest deficient 2 like 2): colocalizes with, ISS

Genes annotated directly: part of, IEA; IBA (6):
ANAPC1, ANAPC10, ANAPC16, ANAPC4, CDC23, CDC26

Genes annotated directly: part of, IBA; IEA (4):
- ANAPC7 (anaphase promoting complex subunit 7)
- CDC16 (cell division cycle 16)
- CDC27 (cell division cycle 27)
- ANAPC2 (anaphase promoting complex subunit 2)

Identifier: GO:0005680
Synonyms: anaphase promoting complex; cyclosome
Parent terms: is a nuclear ubiquitin ligase complex; is a cullin-RING ubiquitin ligase complex
